RBM4B (Homo sapiens): relations recorded in MSigDB transcription factor motif sets

RBM4B has its expression controlled by AHR; ESRRA; FOXF2; LEF1; MAZ; NR3C1; NRF1; SP1; STAT1; YY1.